Organism: Canis lupus familiaris
Source: Gene Ontology annotations
Aspect: molecular function
Evidence codes: IEA electronic annotation

Genes annotated directly (2):
- GNE: enables, IEA
- NAGK: enables, IEA

GO term: N-acylmannosamine kinase activity
Catalysis of the reaction: ATP + N-acyl-D-mannosamine = ADP + N-acyl-D-mannosamine 6-phosphate.
Identifier: GO:0009384
Parent terms: is a phosphotransferase activity, alcohol group as acceptor; is a carbohydrate kinase activity
